Organism: Homo sapiens
Source: DisGeNET, all sources
Class: Disease or Syndrome

Score 0.3 or more (1):
- RSPH4A (radial spoke head component 4A)

Score 0.1 to 0.3 (46):
- IL4 (interleukin 4)
- VEGFA (vascular endothelial growth factor A)
- KDR (kinase insert domain receptor)
- FLT1 (fms related receptor tyrosine kinase 1)
- IL4R (interleukin 4 receptor)
- DNAH5 (dynein axonemal heavy chain 5)
- FGF3 (fibroblast growth factor 3)
- DRC4 (dynein regulatory complex subunit 4)
- RPGR (retinitis pigmentosa GTPase regulator)
- SPAG1 (sperm associated antigen 1)
- OFD1 (OFD1 centriole and centriolar satellite protein)
- DNAH11 (dynein axonemal heavy chain 11)
- CCNO (cyclin O)
- DNAAF11 (dynein axonemal assembly factor 11)
- DNAH1 (dynein axonemal heavy chain 1)
- DNAI1 (dynein axonemal intermediate chain 1)
- STK36 (serine/threonine kinase 36)
- NME8 (NME/NM23 family member 8)
- ZMYND10 (zinc finger MYND-type containing 10)
- HYDIN (HYDIN axonemal central pair apparatus protein)
- DNAAF5 (dynein axonemal assembly factor 5)
- CCDC40 (coiled-coil domain 40 molecular ruler complex subunit)
- ODAD2 (outer dynein arm docking complex subunit 2)
- DNAAF2 (dynein axonemal assembly factor 2)
- CFAP298 (cilia and flagella associated protein 298)
- DNAI2 (dynein axonemal intermediate chain 2)
- ODAD4 (outer dynein arm docking complex subunit 4)
- DNAL1 (dynein axonemal light chain 1)
- RSPH3 (radial spoke head 3)
- CFAP300 (cilia and flagella associated protein 300)
- DRC2 (dynein regulatory complex subunit 2)
- RSPH1 (radial spoke head component 1)
- DRC1 (dynein regulatory complex subunit 1)
- ODAD1 (outer dynein arm docking complex subunit 1)
- LRRC56 (leucine rich repeat containing 56)
- ODAD3 (outer dynein arm docking complex subunit 3)
- DNAAF1 (dynein axonemal assembly factor 1)
- DNAAF6 (dynein axonemal assembly factor 6)
- DNAAF4 (dynein axonemal assembly factor 4)
- RSPH9 (radial spoke head component 9)
- GAS2L2 (growth arrest specific 2 like 2)
- CCDC39 (coiled-coil domain 39 molecular ruler complex subunit)
- MCIDAS (multiciliate differentiation and DNA synthesis associated cell cycle protein)
- DNAAF3 (dynein axonemal assembly factor 3)
- DNAJB13 (DnaJ heat shock protein family (Hsp40) member B13)
- DNAAF19 (dynein axonemal assembly factor 19)

Score below 0.1, mostly text-mined (63):
CXCL8, TNF, IL1B, MUC5AC, NT5E, MUC5B, CASP1, COL2A1, EYA4, IL5, IL17A, MMP9, TYROBP, IL22, CLEC4D, ABCA4, AQP1, AQP2, AQP3, AQP5, STS, BCL6, RUNX2, CFTR, DEFB4A,
GATA3, HIF1A, HSPA4, HSPB1, HSPB2, IFNG, IL6, IL10, LTA, MBL2, MBP, MMP2, MMP8, MPO, MUC4, NOS3, PF4, PRTN3, CCL11, TBX1, TIMP1, TLR1, TLR2, TLR4, HSPB3,
PDLIM7, SMC2, PYCARD, TLR7, IL23A, IL21, MCPH1, FBXO11, AQP10, NLRP3, MIR146A, MIR146B, DEFB4B

Disease: Otitis Media with Effusion
UMLS: C0029883
